HeadandNeck_Yoon07_22genes
Homo sapiens, GeneSigDB

Table 1. Differential expression of chemokines/chemokine receptors and ILs/IL receptors between metastatic versus nonmetastatic SCCHN

Tissue: Head and Neck Cancer
Study organism: Human
Platform: affy_U133A
Source paper: PMID 17671223, Table11

Genes (21):
- IL27RA (interleukin 27 receptor subunit alpha)
- CXCL2 (C-X-C motif chemokine ligand 2)
- IL4R (interleukin 4 receptor)
- IL17RB (interleukin 17 receptor B)
- IL18 (interleukin 18)
- IL36G (interleukin 36 gamma)
- PHIP (PHIP subunit of CUL4-Ring ligase complex)
- CXCL1 (C-X-C motif chemokine ligand 1)
- CCRL2 (C-C motif chemokine receptor like 2)
- CXCL6 (C-X-C motif chemokine ligand 6)
- IL1A (interleukin 1 alpha)
- CXCR4 (C-X-C motif chemokine receptor 4)
- IL13RA1 (interleukin 13 receptor subunit alpha 1)
- IL6 (interleukin 6)
- IL15 (interleukin 15)
- IL15RA (interleukin 15 receptor subunit alpha)
- IL1B (interleukin 1 beta)
- IL7R (interleukin 7 receptor)
- IL1R2 (interleukin 1 receptor type 2)
- IL1RN (interleukin 1 receptor antagonist)
- IL1R1 (interleukin 1 receptor type 1)
